Hyperglycemia, Postprandial
Homo sapiens, DisGeNET, curated associations

UMLS: C1855520
Class: Finding

Associated genes (30):
- INS (insulin): score 0.50; CTD; 2 papers
- INSR (insulin receptor): score 0.40; CTD; 1 papers
- AGER (advanced glycosylation end-product specific receptor): score 0.30; CTD; 1 papers
- CD40 (CD40 molecule): score 0.30; CTD; 1 papers
- COL3A1 (collagen type III alpha 1 chain): score 0.30; CTD; 1 papers
- NQO1 (NAD(P)H quinone dehydrogenase 1): score 0.30; CTD; 1 papers
- FBN1 (fibrillin 1): score 0.30; CTD; 1 papers
- FCGR3B (Fc gamma receptor IIIb): score 0.30; CTD; 1 papers
- GCG (glucagon): score 0.30; CTD; 2 papers
- GCK (glucokinase): score 0.30; CTD; 1 papers
- GPX1 (glutathione peroxidase 1): score 0.30; CTD; 1 papers
- HMGA1 (high mobility group AT-hook 1): score 0.30; CTD; 1 papers
- HSD11B1 (hydroxysteroid 11-beta dehydrogenase 1): score 0.30; CTD; 1 papers
- IL6 (interleukin 6): score 0.30; CTD; 1 papers
- ITGAM (integrin subunit alpha M): score 0.30; CTD; 1 papers
- LEP (leptin): score 0.30; CTD; 2 papers
- LEPR (leptin receptor): score 0.30; CTD; 8 papers
- NFE2L2 (NFE2 like bZIP transcription factor 2): score 0.30; CTD; 1 papers
- NOS3 (nitric oxide synthase 3): score 0.30; CTD; 1 papers
- PRKAR1A (protein kinase cAMP-dependent type I regulatory subunit alpha): score 0.30; CTD; 1 papers
- PRKCB (protein kinase C beta): score 0.30; CTD; 1 papers
- PTGS2 (prostaglandin-endoperoxide synthase 2): score 0.30; CTD; 1 papers
- CCL2 (C-C motif chemokine ligand 2): score 0.30; CTD; 1 papers
- SIM1 (SIM bHLH transcription factor 1): score 0.30; CTD; 1 papers
- SP1 (Sp1 transcription factor): score 0.30; CTD; 1 papers
- HNF1A (HNF1 homeobox A): score 0.30; CTD; 1 papers
- IRS2 (insulin receptor substrate 2): score 0.30; CTD; 2 papers
- CD163 (CD163 molecule): score 0.30; CTD; 1 papers
- ADIPOQ (adiponectin, C1Q and collagen domain containing): score 0.30; CTD; 1 papers
- PRDX4 (peroxiredoxin 4): score 0.30; CTD; 1 papers
